Set: PMC6547541-13059 2019 1713 MOESM2 ESM.xlsx-Betw DN-Unnamed 43
Species: Homo sapiens
Database: Enrichr library Rummagene signatures
Study: PMC6547541
Set type: gene sets mined from supplementary tables of open-access papers
Resource: https://rummagene.com/

Labelled down (137):
- KARS1 (lysyl-tRNA synthetase 1)
- IRAK1 (interleukin 1 receptor associated kinase 1)
- RAB11B (RAB11B, member RAS oncogene family)
- ZC3H12A (zinc finger CCCH-type containing 12A)
- PINK1 (PTEN induced kinase 1)
- SUPT4H1 (SPT4 homolog, DSIF elongation factor subunit)
- TICAM1 (TIR domain containing adaptor molecule 1)
- RTF1 (RTF1 homolog, Paf1/RNA polymerase II complex component)
- TCIRG1 (T cell immune regulator 1, ATPase H+ transporting V0 subunit a3)
- PBX1 (PBX homeobox 1)
- PRLR (prolactin receptor)
- YWHAQ (tyrosine 3-monooxygenase/tryptophan 5-monooxygenase activation protein theta)
- NME2P1 (NME2 pseudogene 1)
- RAB27A (RAB27A, member RAS oncogene family)
- MICAL2 (microtubule associated monooxygenase, calponin and LIM domain containing 2)
- YTHDF2 (YTH N6-methyladenosine RNA binding protein F2)
- SMAD1 (SMAD family member 1)
- HAP1 (huntingtin associated protein 1)
- MPV17L2 (MPV17 mitochondrial inner membrane protein like 2)
- TRIM9 (tripartite motif containing 9)
- RELA (RELA proto-oncogene, NF-kB subunit)
- TADA3 (transcriptional adaptor 3)
- THOC5 (THO complex subunit 5)
- SKP1 (S-phase kinase associated protein 1)
- SSB (small RNA binding exonuclease protection factor La)
- SLC9A1 (solute carrier family 9 member A1)
- TP53INP2 (tumor protein p53 inducible nuclear protein 2)
- TRPV4 (transient receptor potential cation channel subfamily V member 4)
- TRAF7 (TNF receptor associated factor 7)
- ZNF667 (zinc finger protein 667)
- SLC12A7 (solute carrier family 12 member 7)
- INSM1 (INSM transcriptional repressor 1)
- ZBTB7A (zinc finger and BTB domain containing 7A)
- JUN (Jun proto-oncogene, AP-1 transcription factor subunit)
- F2RL1 (F2R like trypsin receptor 1)
- RUVBL2 (RuvB like AAA ATPase 2)
- JUP (junction plakoglobin)
- SKIC2 (SKI2 subunit of superkiller complex)
- MUC1 (mucin 1, cell surface associated)
- MMP2 (matrix metallopeptidase 2)
- SMARCC1 (SWI/SNF related BAF chromatin remodeling complex subunit C1)
- SNRNP70 (small nuclear ribonucleoprotein U1 subunit 70)
- WDR5 (WD repeat domain 5)
- SMARCA4 (SWI/SNF related BAF chromatin remodeling complex subunit ATPase 4)
- OTUD7B (OTU deubiquitinase 7B)
- SLC4A2 (solute carrier family 4 member 2)
- PIM1 (Pim-1 proto-oncogene, serine/threonine kinase)
- MED12 (mediator complex subunit 12)
- GRB2 (growth factor receptor bound protein 2)
- SRSF9 (serine and arginine rich splicing factor 9)
- RAB6A (RAB6A, member RAS oncogene family)
- NFKBIB (NFKB inhibitor beta)
- HCFC1 (host cell factor C1)
- RBM14 (RNA binding motif protein 14)
- PKHD1 (PKHD1 ciliary IPT domain containing fibrocystin/polyductin)
- UBA7 (ubiquitin like modifier activating enzyme 7)
- PLA2G10 (phospholipase A2 group X)
- POLDIP3 (DNA polymerase delta interacting protein 3)
- PLCB4 (phospholipase C beta 4)
- TANK (TRAF family member associated NFKB activator)
- RBM14-RBM4 (RBM14-RBM4 readthrough)
- TRIM31 (tripartite motif containing 31)
- NR1H4 (nuclear receptor subfamily 1 group H member 4)
- RNF25 (ring finger protein 25)
- PIWIL2 (piwi like RNA-mediated gene silencing 2)
- FEV (FEV transcription factor, ETS family member)
- MED1 (mediator complex subunit 1)
- SNCA (synuclein alpha)
- LMO4 (LIM domain only 4)
- MRTFA (myocardin related transcription factor A)
- TRADD (TNFRSF1A associated via death domain)
- NFE2L2 (NFE2 like bZIP transcription factor 2)
- RUNX1 (RUNX family transcription factor 1)
- MSX2 (msh homeobox 2)
- SNRPN (small nuclear ribonucleoprotein polypeptide N)
- RALA (RAS like proto-oncogene A)
- PRRX1 (paired related homeobox 1)
- IFITM1 (interferon induced transmembrane protein 1)
- RAB6D (RAB6D, member RAS oncogene family)
- MYBBP1A (MYB binding protein 1a)
- SFPQ (splicing factor proline and glutamine rich)
- PSMD7 (proteasome 26S subunit, non-ATPase 7)
- HSPA8 (heat shock protein family A (Hsp70) member 8)
- SREBF2 (sterol regulatory element binding transcription factor 2)
- YAP1 (Yes1 associated transcriptional regulator)
- PAWR (pro-apoptotic WT1 regulator)
- NR1H2 (nuclear receptor subfamily 1 group H member 2)
- INPPL1 (inositol polyphosphate phosphatase like 1)
- GATA2 (GATA binding protein 2)
- NME2 (NME/NM23 nucleoside diphosphate kinase 2)
- PTPN22 (protein tyrosine phosphatase non-receptor type 22)
- MYO1C (myosin IC)
- PSMB10 (proteasome 20S subunit beta 10)
- NUCLEOLIN (nucleolin multifunctional protein)
- TCF3 (transcription factor 3)
- WDR1 (WD repeat domain 1)
- BUD23 (BUD23 rRNA methyltransferase and ribosome maturation factor)
- IRF7 (interferon regulatory factor 7)
- NSD3 (nuclear receptor binding SET domain protein 3)
- NEK4 (NIMA related kinase 4)
- REL (REL proto-oncogene, NF-kB subunit)
- OLFM1 (olfactomedin 1)
- TFE3 (transcription factor binding to IGHM enhancer 3)
- XRCC6 (X-ray repair cross complementing 6)
- NFKB2 (nuclear factor kappa B subunit 2)
- SELENOT (selenoprotein T)
- SPPL3 (signal peptide peptidase like 3)
- MKNK2 (MAPK interacting serine/threonine kinase 2)
- RAB6C (RAB6C, member RAS oncogene family)
- ZNF593 (zinc finger protein 593)
- KCNS3 (potassium voltage-gated channel modifier subfamily S member 3)
- HIF1A (hypoxia inducible factor 1 subunit alpha)
- NCOA4 (nuclear receptor coactivator 4)
- SRPK1 (SRSF protein kinase 1)
- IGF2 (insulin like growth factor 2)
- TNIP1 (TNFAIP3 interacting protein 1)
- TUBB4A (tubulin beta 4A class IVa)
- SIX2 (SIX homeobox 2)
- NFKBIL1 (NFKB inhibitor like 1)
- LUC7L2 (LUC7 like 2, pre-mRNA splicing factor)
- USP11 (ubiquitin specific peptidase 11)
- SFRP5 (secreted frizzled related protein 5)
- HNRNPR (heterogeneous nuclear ribonucleoprotein R)
- PSMD3 (proteasome 26S subunit, non-ATPase 3)
- MORF4L2 (mortality factor 4 like 2)
- TGIF1 (TGFB induced factor homeobox 1)
- LDHA (lactate dehydrogenase A)
- SRSF8 (serine and arginine rich splicing factor 8)
- POLD4 (DNA polymerase delta 4, accessory subunit)
- NUP88 (nucleoporin 88)
- SETD7 (SET domain containing 7, histone lysine methyltransferase)
- CAVIN1 (caveolae associated protein 1)
- NME1-NME2 (NME1-NME2 readthrough)
- SNURF (SNRPN upstream open reading frame)
- IFITM3 (interferon induced transmembrane protein 3)
- MTA2 (metastasis associated 1 family member 2)
- TRIM32 (tripartite motif containing 32)
